Organism: Homo sapiens
Source: TransmiR v3, literature

Repressed microRNAs (2):
- hsa-mir-221: PMID 23876508
- hsa-mir-222: PMID 23876508

Transcription factor: BANP (BTG3 associated nuclear protein)
